Gene set: retina
Species: Homo sapiens
Database: Harmonizome dataset Phosphosite Textmining Biological Term Annotations
Description: The sensory membrane that lines the eye, is composed of several layers including one containing the rods and cones, and functions as the immediate instrument of vision by receiving the image formed by the lens and converting it into chemical and nervous signals which reach the brain by way of the optic nerve. (BRENDA Tissue and Enzyme Source Ontology, BTO_0001175)
Set type: biological term
Association: protein-biological term associations by occurrence of biological term in abstracts of publications describing phosphosite on protein
Measurement: association by text-mining

Genes (58):
- ABCA4 (ATP binding cassette subfamily A member 4)
- AKT1 (AKT serine/threonine kinase 1)
- BAD (BCL2 associated agonist of cell death)
- BEST1 (bestrophin 1)
- CABP4 (calcium binding protein 4)
- CASP9 (caspase 9)
- CCND1 (cyclin D1)
- CDK5 (cyclin dependent kinase 5)
- CRK (CRK proto-oncogene, adaptor protein)
- CRYAB (crystallin alpha B)
- CTNNB1 (catenin beta 1)
- DAB1 (DAB adaptor protein 1)
- DAB2 (DAB adaptor protein 2)
- DBI (diazepam binding inhibitor, acyl-CoA binding protein)
- DCC (DCC netrin 1 receptor)
- DYRK1A (dual specificity tyrosine phosphorylation regulated kinase 1A)
- EPHA4 (EPH receptor A4)
- EPHB2 (EPH receptor B2)
- GJD2 (gap junction protein delta 2)
- GNAT1 (G protein subunit alpha transducin 1)
- GNAZ (G protein subunit alpha z)
- GNB1 (G protein subunit beta 1)
- GRB14 (growth factor receptor bound protein 14)
- GRIA4 (glutamate ionotropic receptor AMPA type subunit 4)
- GRIN2A (glutamate ionotropic receptor NMDA type subunit 2A)
- GRIN2B (glutamate ionotropic receptor NMDA type subunit 2B)
- GRK1 (G protein-coupled receptor kinase 1)
- GRK5 (G protein-coupled receptor kinase 5)
- GRK7 (G protein-coupled receptor kinase 7)
- GSK3A (glycogen synthase kinase 3 alpha)
- GSK3B (glycogen synthase kinase 3 beta)
- IGFBP3 (insulin like growth factor binding protein 3)
- KDR (kinase insert domain receptor)
- MAPK1 (mitogen-activated protein kinase 1)
- MAPK3 (mitogen-activated protein kinase 3)
- MARCKS (myristoylated alanine rich protein kinase C substrate)
- NGFR (nerve growth factor receptor)
- NME1 (NME/NM23 nucleoside diphosphate kinase 1)
- NPHP1 (nephrocystin 1)
- NRL (neural retina leucine zipper)
- OCLN (occludin)
- OPN4 (opsin 4)
- PAK1 (p21 (RAC1) activated kinase 1)
- PDC (phosducin)
- PDE6G (phosphodiesterase 6G)
- PFN1 (profilin 1)
- PPP1R1B (protein phosphatase 1 regulatory inhibitor subunit 1B)
- PPP2CA (protein phosphatase 2 catalytic subunit alpha)
- PRKCZ (protein kinase C zeta)
- PTPN1 (protein tyrosine phosphatase non-receptor type 1)
- RGS9 (regulator of G protein signaling 9)
- RHO (rhodopsin)
- RRAS (RAS related)
- SNCA (synuclein alpha)
- SRC (SRC proto-oncogene, non-receptor tyrosine kinase)
- TARDBP (TAR DNA binding protein)
- VAX2 (ventral anterior homeobox 2)
- WWOX (WW domain containing oxidoreductase)
